Organism: Caenorhabditis elegans
Source: WormBase phenotype annotations

Genes whose perturbation gives this phenotype (15):
- ceh-22 (Homeobox domain-containing protein;Homeobox protein ceh-22): (allele) WBPaper00006440
- cki-1 (Cyclin-dependent kinase inhibitor 1): (RNAi) WBPaper00006209
- cyd-1 (G1/S-specific cyclin-D): (allele) WBPaper00026839
- dsh-2 (DiSHevelled related): (allele) WBPaper00025200
- gon-14 (HAT C-terminal dimerization domain-containing protein): (allele) WBPaper00006440
- gon-15: (allele) WBPaper00006440
- gon-16: (allele) WBPaper00006440
- gon-4 (GON-4-like protein): (allele) WBPaper00006440
- lin-17 (Frizzled-4): (allele) WBPaper00006440; (RNAi) WBPaper00005116
- lit-1 (Serine/threonine kinase NLK): (RNAi) WBPaper00028371
- mig-5 (Segment polarity protein dishevelled homolog mig-5): (allele) WBPaper00028396
- pop-1 (Protein pop-1): (allele) WBPaper00005116; (RNAi) WBPaper00028371; (RNAi) WBPaper00005116
- sys-1 (Beta-catenin homolog sys-1): (allele) WBPaper00026603; (RNAi) WBPaper00028371
- W10C8.17 (ncRNA): (RNAi) WBPaper00005116
- wrm-1 (Armadillo repeat-containing protein wrm-1): (RNAi) WBPaper00028371; (RNAi) WBPaper00005116

Phenotype: missing distal tip cells
Animals produce less distal tip cells compared to controls.
Identifier: WBPhenotype:0001962
Parent terms: is a distal tip cell development variant; is a cell number decreased
